Pathway: Non-Ketotic Hyperglycinemia
Species: Mus musculus
Database: PathWhiz, Enrichment Map gene sets
Identifier: PW000209
Note: members projected from human orthologs

Genes (24):
Agxt, Alas1, Aldh2, Amt, Cth, Dld, Dmgdh, Gamt, Gars1, Gatm, Gcat, Gldc, Glyctk, Gnmt, Maoa, Phgdh, Psat1, Psph, Sardh, Sars1, Sds, Shmt1, Shmt2, Srr
